Phenotype: Lower extremity joint dislocation
Species: Homo sapiens
Database: Human Phenotype Ontology gene annotations
Description: Displacement or malalignment of one or more joints in the lower extremity (leg).
Identifier: HP:0030311
Synonyms: Dislocated leg joints
Parent terms: is a Joint dislocation
Child terms with annotated genes: Hip dislocation (269); Patellar dislocation (78); Knee dislocation (16); Dislocation of toes (1); Ankle dislocation (1)
Further genes annotated only to more specific terms: 328

Genes with this phenotype in their diseases (1):
- UBE2A (ubiquitin conjugating enzyme E2 A): X-linked intellectual disability, Nascimento type (ORPHA:163956, occasional)
